# 20035825-TableS4b

Organism: Mus musculus
Source: Enrichr library GeneSigDB
Set type: gene signatures transcribed from tables of published papers
Resource: https://pubmed.ncbi.nlm.nih.gov/22110038/

Genes (94):
- Ghitm (growth hormone inducible transmembrane protein)
- Rec114 (REC114 meiotic recombination protein)
- Tubb2a (tubulin, beta 2A class IIA)
- Wfdc17 (WAP four-disulfide core domain 17)
- CT010470.1
- Ms4a6b (membrane-spanning 4-domains, subfamily A, member 6B)
- Mak16 (MAK16 homolog)
- Neu3 (neuraminidase 3)
- Sec13 (SEC13 homolog, nuclear pore and COPII coat complex component)
- Eif2s3x (eukaryotic translation initiation factor 2, subunit 3, structural gene X-linked)
- Mfap4 (microfibrillar-associated protein 4)
- Hsd17b12 (hydroxysteroid (17-beta) dehydrogenase 12)
- RP23-275N21.1
- Txk (TXK tyrosine kinase)
- Ctla2a (cytotoxic T lymphocyte-associated protein 2 alpha)
- Grpel1 (GrpE-like 1, mitochondrial)
- Cenpb (centromere protein B)
- Zfp975 (zinc finger protein 975)
- Pcdhb11 (protocadherin beta 11)
- Zfp707 (zinc finger protein 707)
- Ap1ar (adaptor-related protein complex 1 associated regulatory protein)
- Nrep (neuronal regeneration related protein)
- Spon2 (spondin 2, extracellular matrix protein)
- Rgs18 (regulator of G-protein signaling 18)
- Eif5a (eukaryotic translation initiation factor 5A)
- Gucy1a1 (guanylate cyclase 1, soluble, alpha 1)
- Ube2v2 (ubiquitin-conjugating enzyme E2 variant 2)
- Angpt1 (angiopoietin 1)
- Saa3 (serum amyloid A 3)
- Slc38a4 (solute carrier family 38, member 4)
- Nt5c3 (5'-nucleotidase, cytosolic III)
- Prg4 (proteoglycan 4 (megakaryocyte stimulating factor, articular superficial zone protein))
- Cct3 (chaperonin containing TCP1 subunit 3)
- Elovl6 (ELOVL fatty acid elongase 6)
- Ctla2b (cytotoxic T lymphocyte-associated protein 2 beta)
- Cma1 (chymase 1, mast cell)
- Npr3 (natriuretic peptide receptor 3)
- Cyp1a1 (cytochrome P450, family 1, subfamily a, polypeptide 1)
- Vamp4 (vesicle-associated membrane protein 4)
- Fam76b (family with sequence similarity 76, member B)
- Bpgm (2,3-bisphosphoglycerate mutase)
- Thrsp (thyroid hormone responsive)
- Vgll4 (vestigial like family member 4)
- Rsad2 (radical S-adenosyl methionine domain containing 2)
- Spcs3 (signal peptidase complex subunit 3 homolog (S. cerevisiae))
- Tmsb10 (thymosin beta 10)
- Hspa8 (heat shock protein family A (Hsp70) member 8)
- Trim59 (tripartite motif-containing 59)
- Cd3d (CD3 antigen, delta polypeptide)
- Pitpnb (phosphatidylinositol transfer protein, beta)
- Gzma (granzyme A)
- Aspn (asporin)
- Lrat (lecithin-retinol acyltransferase (phosphatidylcholine-retinol-O-acyltransferase))
- Fcna (ficolin A)
- Cenpc1 (centromere protein C1)
- CU062436.1
- Bmp5 (bone morphogenetic protein 5)
- Nt5c3b (5'-nucleotidase, cytosolic IIIB)
- Lepr (leptin receptor)
- Mitd1 (MIT, microtubule interacting and transport, domain containing 1)
- Rcbtb2 (regulator of chromosome condensation (RCC1) and BTB (POZ) domain containing protein 2)
- Zfp518a (zinc finger protein 518A)
- Ireb2 (iron responsive element binding protein 2)
- Meox2 (mesenchyme homeobox 2)
- Calhm5 (calcium homeostasis modulator family member 5)
- Zfp617 (zinc finger protein 617)
- Atp6v1e1 (ATPase, H+ transporting, lysosomal V1 subunit E1)
- Plat (plasminogen activator, tissue)
- Sh3bgrl (SH3-binding domain glutamic acid-rich protein like)
- Shisa2 (shisa family member 2)
- Fam111a (family with sequence similarity 111, member A)
- Ptger3 (prostaglandin E receptor 3 (subtype EP3))
- Hnrnpk (heterogeneous nuclear ribonucleoprotein K)
- Ca8 (carbonic anhydrase 8)
- Manea (mannosidase, endo-alpha)
- Rsph1 (radial spoke head 1 homolog (Chlamydomonas))
- Abhd5 (abhydrolase domain containing 5)
- Dhh (desert hedgehog)
- Zfp946 (zinc finger protein 946)
- Kdm6a (lysine (K)-specific demethylase 6A)
- St13 (suppression of tumorigenicity 13)
- Kcnj8 (potassium inwardly-rectifying channel, subfamily J, member 8)
- Zfp386 (zinc finger protein 386 (Kruppel-like))
- Tmx1 (thioredoxin-related transmembrane protein 1)
- Fam220a (family with sequence similarity 220, member A)
- Sae1 (SUMO1 activating enzyme subunit 1)
- Xist (inactive X specific transcripts)
- Dkc1 (dyskeratosis congenita 1, dyskerin)
- Dck (deoxycytidine kinase)
- Thap2 (THAP domain containing, apoptosis associated protein 2)
- Arih1 (ariadne RBR E3 ubiquitin protein ligase 1)
- D1Pas1 (DNA segment, Chr 1, Pasteur Institute 1)
- Chid1 (chitinase domain containing 1)
- C1qa (complement component 1, q subcomponent, alpha polypeptide)

Study: PMID:20035825
